Phenotype: muscle cell of abdominal 4 ventral oblique muscle 5
Species: Drosophila melanogaster
Database: FlyBase phenotype annotations (phenotypic class, or the anatomical structure affected)
Description: Any muscle cell (FBbt:00005074) that is part of some abdominal 4 ventral oblique muscle 5 (FBbt:00058608).
Identifier: FBbt:00000796
Synonyms: A4 VO5 cell
Parent terms: is a muscle cell of ventral oblique muscle 5; part of abdominal 4 ventral oblique muscle 5

Genes whose perturbation gives this phenotype (2):
- LanA (Laminin A): LanA<9-32> (embryonic stage) PMID:7781902
- shakB (shaking B): shakB<11> PMID:10079511; shakB<2> PMID:10079511
